Relations of Saccharomyces cerevisiae CDC16 in curated interaction databases, through Pathway Commons

CDC16 interacts with APC2 (IntAct/BioGRID) [PMID 9469814, 9469815, 10318877, 11805826, 12402045, 12574115 and 12 more]; CCR4 (BioGRID) [PMID 29158339]; CDC20 (BioGRID) [PMID 12887895, 21118994, 22940250]; CDC23 (IntAct/BioGRID) [PMID 7925276, 8895471, 9469814, 10318877, 12402045, 12887895 and 12 more]; CDC26 (IntAct/BioGRID) [PMID 8895471, 9348530, 9469814, 10318877, 12574115, 15060174 and 6 more]; CDC27 (IntAct/BioGRID) [PMID 7925276, 8895471, 9469814, 10318877, 12402045, 12574115 and 14 more]; CDH1 (IntAct/BioGRID) [PMID 9831566, 15916960, 21107322, 25025567]; CKS1 (BioGRID) [PMID 10871279]; FAS1 (IntAct) [PMID 16429126]; MUS81 (IntAct/BioGRID) [PMID 11805837]; RPL5 (IntAct) [PMID 16429126]; SSA1 (IntAct) [PMID 19536198]; SSA2 (IntAct) [PMID 16429126].
CDC16 is in a complex with APC2 (IntAct) [PMID 9695848, 14681455, 15678131, 15797379, 16364911, 16896351]; CDC20 (IntAct) [PMID 9695848, 14681455, 15678131, 15797379, 16364911, 16896351]; CDC23 (IntAct) [PMID 9695848, 14681455, 15678131, 15797379, 16364911, 16896351]; CDC26 (IntAct) [PMID 9695848, 14681455, 15678131, 15797379, 16364911, 16896351]; CDC27 (IntAct) [PMID 9695848, 14681455, 15678131, 15797379, 16364911, 16896351]; CDH1 (IntAct) [PMID 9695848, 14681455, 15678131, 15797379, 16364911, 16896351].